Set: KO Mice Phenotyping
Species: Homo sapiens
Database: Enrichr library Data Acquisition Method Most Popular Genes
Set type: genes that appear most often in gene set libraries or data types
Resource: http://amp.pharm.mssm.edu/Enrichr

Genes (99):
- KIT (KIT proto-oncogene, receptor tyrosine kinase)
- ESR2 (estrogen receptor 2)
- TNFRSF1A (TNF receptor superfamily member 1A)
- FGFR3 (fibroblast growth factor receptor 3)
- PAX6 (paired box 6)
- TLR4 (toll like receptor 4)
- GLI3 (GLI family zinc finger 3)
- ESR1 (estrogen receptor 1)
- RELB (RELB proto-oncogene, NF-kB subunit)
- FAS (Fas cell surface death receptor)
- PAX3 (paired box 3)
- LMNA (lamin A/C)
- FOXC1 (forkhead box C1)
- IL6 (interleukin 6)
- EDNRB (endothelin receptor type B)
- PPARG (peroxisome proliferator activated receptor gamma)
- PRKAB1 (protein kinase AMP-activated non-catalytic subunit beta 1)
- BRCA1 (BRCA1 DNA repair associated)
- NOS2 (nitric oxide synthase 2)
- TP53 (tumor protein p53)
- APOE (apolipoprotein E)
- PHEX (phosphate regulating endopeptidase X-linked)
- IL10 (interleukin 10)
- TGFB1 (transforming growth factor beta 1)
- IDUA (alpha-L-iduronidase)
- TERC (telomerase RNA component)
- GNAS (GNAS complex locus)
- NOS1 (nitric oxide synthase 1)
- KRAS (KRas proto-oncogene, GTPase)
- CAV1 (caveolin 1)
- LEP (leptin)
- CCR2 (C-C motif chemokine receptor 2)
- CDKN1B (cyclin dependent kinase inhibitor 1B)
- ITGB1 (integrin subunit beta 1)
- BMP4 (bone morphogenetic protein 4)
- MMP9 (matrix metallopeptidase 9)
- PTGS2 (prostaglandin-endoperoxide synthase 2)
- LEPR (leptin receptor)
- DRD2 (dopamine receptor D2)
- STK11 (serine/threonine kinase 11)
- HPRT1 (hypoxanthine phosphoribosyltransferase 1)
- CDKN2A (cyclin dependent kinase inhibitor 2A)
- PDGFRA (platelet derived growth factor receptor alpha)
- THUMPD3-AS1 (THUMPD3 antisense RNA 1)
- STAT3 (signal transducer and activator of transcription 3)
- PTPN11 (protein tyrosine phosphatase non-receptor type 11)
- SIRT1 (sirtuin 1)
- BMAL1 (basic helix-loop-helix ARNT like 1)
- BMPR1A (bone morphogenetic protein receptor type 1A)
- IL6ST (interleukin 6 cytokine family signal transducer)
- CSF1 (colony stimulating factor 1)
- SHH (sonic hedgehog signaling molecule)
- PSAP (prosaposin)
- GJA1 (gap junction protein alpha 1)
- RB1 (RB transcriptional corepressor 1)
- ADAM17 (ADAM metallopeptidase domain 17)
- CDKN1C (cyclin dependent kinase inhibitor 1C)
- CEBPB (CCAAT enhancer binding protein beta)
- CCL2 (C-C motif chemokine ligand 2)
- VDR (vitamin D receptor)
- CDKN1A (cyclin dependent kinase inhibitor 1A)
- RXRA (retinoid X receptor alpha)
- KITLG (KIT ligand)
- E2F1 (E2F transcription factor 1)
- VEGFA (vascular endothelial growth factor A)
- APC (APC regulator of Wnt signaling pathway)
- SOD2 (superoxide dismutase 2)
- HIF1A (hypoxia inducible factor 1 subunit alpha)
- SGPL1 (sphingosine-1-phosphate lyase 1)
- DMD (dystrophin)
- PSEN1 (presenilin 1)
- SIX1 (SIX homeobox 1)
- FGFR1 (fibroblast growth factor receptor 1)
- AHR (aryl hydrocarbon receptor)
- THRA (thyroid hormone receptor alpha)
- BRCA2 (BRCA2 DNA repair associated)
- LYST (lysosomal trafficking regulator)
- PKD1 (polycystin 1, transient receptor potential channel interacting)
- ATP7A (ATPase copper transporting alpha)
- CHUK (component of inhibitor of nuclear factor kappa B kinase complex)
- MITF (melanocyte inducing transcription factor)
- FBN1 (fibrillin 1)
- FGFR2 (fibroblast growth factor receptor 2)
- SMN1 (survival of motor neuron 1, telomeric)
- TLR2 (toll like receptor 2)
- PTEN (phosphatase and tensin homolog)
- CREBBP (CREB binding lysine acetyltransferase)
- EGFR (epidermal growth factor receptor)
- CTNNB1 (catenin beta 1)
- COL1A1 (collagen type I alpha 1 chain)
- IFNG (interferon gamma)
- IGF1R (insulin like growth factor 1 receptor)
- ATF2 (activating transcription factor 2)
- FOXP3 (forkhead box P3)
- NOS3 (nitric oxide synthase 3)
- ERCC1 (ERCC excision repair 1, endonuclease non-catalytic subunit)
- EGR1 (early growth response 1)
- MEOX2 (mesenchyme homeobox 2)
- DICER1 (dicer 1, ribonuclease III)
